# mitotic chromosome condensation

Organism: Canis lupus familiaris
Source: Gene Ontology annotations
Aspect: biological process
Evidence codes: IBA biological aspect of ancestor; IEA electronic annotation

The cell cycle process in which chromatin structure is compacted prior to and during mitosis in eukaryotic cells.

Genes annotated directly (3):
- TTN (titin): involved in, IEA
- SMC4 (structural maintenance of chromosomes 4): involved in, IEA
- AKAP8 (A-kinase anchoring protein 8): involved in, IBA

Genes annotated directly: involved in, IEA; IBA (4):
NCAPD3 NCAPG NCAPH NCAPD2

Genes annotated directly: involved in, IBA; IEA (6):
- LOC119868166 (nucleolar and spindle-associated protein 1-like)
- A0A8I3S0P2
- SMC2 (structural maintenance of chromosomes 2)
- PHF13 (PHD finger protein 13)
- LOC119864915 (nucleolar and spindle-associated protein 1-like)
- LOC100683373 (nucleolar and spindle-associated protein 1-like)

Identifier: GO:0007076
Parent terms: is a chromosome condensation; is a mitotic cell cycle process; part of mitotic sister chromatid segregation
